Organism: Homo sapiens
Source: Enrichr library Jensen COMPARTMENTS
Set type: proteins located in a subcellular compartment
Resource: http://compartments.jensenlab.org/

Genes (40):
- BMP1 (bone morphogenetic protein 1)
- CCL27 (C-C motif chemokine ligand 27)
- CHRD (chordin)
- CMA1 (chymase 1)
- CNDP2 (carnosine dipeptidase 2)
- CXCL13 (C-X-C motif chemokine ligand 13)
- DRD2 (dopamine receptor D2)
- EFEMP2 (EGF-like fibulin extracellular matrix protein 2)
- EGF (epidermal growth factor)
- ELN (elastin)
- FBN2 (fibrillin 2)
- FBN3 (fibrillin 3)
- LRRC15 (leucine rich repeat containing 15)
- LRRC32 (leucine rich repeat containing 32)
- LTBP1 (latent transforming growth factor beta binding protein 1)
- LTBP4 (latent transforming growth factor beta binding protein 4)
- MFAP2 (microfibril associated protein 2)
- MMP2 (matrix metallopeptidase 2)
- MMP3 (matrix metallopeptidase 3)
- PAM16 (presequence translocase associated motor 16)
- PDIA3 (protein disulfide isomerase family A member 3)
- PDIA4 (protein disulfide isomerase family A member 4)
- PDIA6 (protein disulfide isomerase family A member 6)
- PDLIM4 (PDZ and LIM domain 4)
- POU5F2 (POU domain class 5, transcription factor 2)
- PRKCA (protein kinase C alpha)
- SCN10A (sodium voltage-gated channel alpha subunit 10)
- SDC4 (syndecan 4)
- SLC34A1 (solute carrier family 34 member 1)
- SLC34A2 (solute carrier family 34 member 2)
- SLC34A3 (solute carrier family 34 member 3)
- SLC3A2 (solute carrier family 3 member 2)
- SLC7A7 (solute carrier family 7 member 7)
- SMAD2 (SMAD family member 2)
- SMAD3 (SMAD family member 3)
- TGFB1 (transforming growth factor beta 1)
- TGFB2 (transforming growth factor beta 2)
- TGFBR1 (transforming growth factor beta receptor 1)
- TGFBR3 (transforming growth factor beta receptor 3)
- TGM2 (transglutaminase 2)

Set: Large latent transforming growth factor-beta complex
